Disease: developmental and epileptic encephalopathy 11
Species: Homo sapiens
Database: Alliance of Genome Resources disease annotations
Description: A developmental and epileptic encephalopathy characterized by infantile onset of refractory seizures, delayed neurologic development, and persistent neurologic abnormalities that has material basis in heterozygous mutation in the SCN2A gene on chromosome 2q24.
Identifier: DOID:0080421
Synonyms: DEE11; early infantile epileptic encephalopathy 11; EIEE11; SCN2A-RELATED GENERALIZED EPILEPSY WITH FEBRILE SEIZURES PLUS
Parent terms: is a early infantile epileptic encephalopathy; is a autosomal dominant disease; is a developmental and epileptic encephalopathy
Evidence codes: IAGP association of genotype and phenotype

Associated genes (1):
- SCN2A (sodium voltage-gated channel alpha subunit 2): implicated, IAGP
